Organism: Homo sapiens
Source: Harmonizome dataset HMDB Metabolites of Enzymes
Set type: metabolite
Association: protein-metabolite associations by manual literature curation
Measurement: association by literature curation

Genes (34):
CPT1A APOB DGAT1 APOA1 PNLIPRP1 APOA5 DGAT2 APOE PNLIPRP2 CD36 APOC3 MGLL MTTP MOGAT1 LIPA LIPC SLC27A1 PLB1 CPT1B CEL CES1 PNPLA4 MOGAT2 APOA4 PNLIP
LIPE CPT2 PNPLA3 LIPF CETP MOGAT3 P4HB LPL LIPG

Gene set: TG(22:4(7Z,10Z,13Z,16Z)/20:5(5Z,8Z,11Z,14Z,17Z)/20:5(5Z,8Z,11Z,14Z,17Z))
Link: http://www.hmdb.ca/metabolites/HMDB54879
